Organism: Mus musculus
Source: miEAA, NPInter mature

microRNAs (45):
mmu-miR-133c, mmu-miR-876-5p, mmu-miR-362-5p, mmu-miR-615-3p, mmu-miR-141-3p, mmu-miR-187-3p, mmu-miR-544-5p, mmu-miR-377-3p, mmu-miR-302d-3p, mmu-miR-200a-3p, mmu-miR-1a-3p, mmu-miR-665-3p, mmu-miR-6382, mmu-miR-183-5p, mmu-miR-670-3p, mmu-miR-346-5p, mmu-miR-28a-5p, mmu-miR-185-5p, mmu-miR-299a-5p, mmu-miR-708-5p, mmu-miR-7220-3p, mmu-miR-92b-3p, mmu-miR-199b-5p, mmu-miR-331-3p, mmu-miR-92a-3p,
mmu-miR-328-3p, mmu-miR-411-3p, mmu-miR-206-3p, mmu-miR-32-5p, mmu-miR-363-3p, mmu-miR-31-5p, mmu-miR-329-3p, mmu-miR-199a-5p, mmu-miR-500-3p, mmu-miR-217-5p, mmu-miR-134-5p, mmu-miR-7229-5p, mmu-miR-133b-3p, mmu-miR-6395, mmu-miR-6349, mmu-miR-299b-3p, mmu-miR-1298-5p, mmu-miR-25-3p, mmu-miR-367-3p, mmu-miR-882

microRNA set: NONMMUG005409
